Organism: Homo sapiens
Source: Enrichr library DisGeNET
Set type: genes associated with a disease
Resource: https://www.disgenet.org

Genes (37):
- ADGRG1 (adhesion G protein-coupled receptor G1)
- B4GAT1 (beta-1,4-glucuronyltransferase 1)
- POMT2 (protein O-mannosyltransferase 2)
- POMT1 (protein O-mannosyltransferase 1)
- FH (fumarate hydratase)
- RPGRIP1L (RPGRIP1 like)
- LARGE1 (LARGE xylosyl- and glucuronyltransferase 1)
- CIT (citron rho-interacting serine/threonine kinase)
- PIEZO2 (piezo type mechanosensitive ion channel component 2)
- CSPP1 (centrosome and spindle pole associated protein 1)
- KIFBP (kinesin family binding protein)
- MYMK (myomaker, myoblast fusion factor)
- TSEN54 (tRNA splicing endonuclease subunit 54)
- TMTC3 (transmembrane O-mannosyltransferase targeting cadherins 3)
- TSEN2 (tRNA splicing endonuclease subunit 2)
- MFSD2A (MFSD2 lysolipid transporter A, lysophospholipid)
- PAFAH1B1 (platelet activating factor acetylhydrolase 1b regulatory subunit 1)
- VLDLR (very low density lipoprotein receptor)
- FKRP (fukutin related protein)
- TUBB (tubulin beta class I)
- MYH3 (myosin heavy chain 3)
- POMGNT1 (protein O-linked mannose N-acetylglucosaminyltransferase 1 (beta 1,2-))
- CHMP1A (charged multivesicular body protein 1A)
- PCLO (piccolo presynaptic cytomatrix protein)
- TUBA1A (tubulin alpha 1a)
- ASXL1 (ASXL transcriptional regulator 1)
- CRPPA (CDP-L-ribitol pyrophosphorylase A)
- INPP5E (inositol polyphosphate-5-phosphatase E)
- NDE1 (nudE neurodevelopment protein 1)
- WDR73 (WD repeat domain 73)
- TMEM216 (transmembrane protein 216)
- TUBA8 (tubulin alpha 8)
- LAMB1 (laminin subunit beta 1)
- TUBB3 (tubulin beta 3 class III)
- ZNF592 (zinc finger protein 592)
- FLVCR2 (FLVCR choline and putative heme transporter 2)
- FKTN (fukutin)

Gene list: Hypoplasia of the brainstem
